Compound: N-4-Hydroxyphenyl maleimide
Species: Homo sapiens
Database: Probes & Drugs

Targets (11):
- FAAH (fatty acid amide hydrolase): covalent
- FFP: biochemical pActivity 4.9
- HSP90AA1 (heat shock protein 90 alpha family class A member 1): biochemical pActivity 5.5
- MAPK1 (mitogen-activated protein kinase 1): biochemical pActivity 4.4
- MGLL (monoglyceride lipase): covalent; biochemical pActivity 4.89
- NPSR1 (neuropeptide S receptor 1): biochemical pActivity 4.6
- PF3D7_1443900: biochemical pActivity 5.84
- PKM (pyruvate kinase M1/2): biochemical pActivity 4.65
- RORC (RAR related orphan receptor C): biochemical pActivity 4.82
- RPL19A: biochemical pActivity 4.9
- TGR: biochemical pActivity 6.05
